Organism: Homo sapiens
Source: ChEA3 tissue library, lymphatic
Content: genes co-expressed with the factor in samples of this tissue

Co-expressed genes (300):
REG1B C1QL1 PRAMEF8 AC236040.1 CALCA UGT1A1 RPSAP64 REG1A SERPINA7 IHH ACOT12 MT1P3 PROZ SHBG HAMP SLC16A11 MT1G SLC51B MUCL3 ZMYND15 NPC1L1 STPG3 SMLR1 PRAMEF7 TAAR3P
GSTA2 ABCC11 UGT1A5 RP13-177J6.1 RP13-177J6.2 CLDN2 TFF1 APOC1P1 MSLNL IGLJCOR18 MUC5AC MT1H IP6K3 PRAMEF36P ALDH3A1 RAMP1 ZNF444P1 SLC25A15P3 ETNPPL RP11-478H13.4 APOA1 SPINK4 S100P ARHGAP36 KCNF1
C11orf86 NR0B1 ASGR2 GATA4 UGT1A4 CDHR2 LGALS4 ATOH7 AGXT2 MT1F PDX1 MST1P2 ARMS2 UGT1A6 SERINC2 FTCD SULT2A1 COMTD1 MID1IP1 RP11-736N17.9 SLC17A1 BHMT CES1 PZP CLYBL
TDO2 KRTAP1-1 SERHL2 GLTPD2 HMGCL DIS3L2P1 ACSM2B PEMT EXOC3L4 UGT2B7 RAP2CP1 CYP2C18 SLC25A10 TM4SF5 BTBD16 MACROD1 UGT1A10 TRIM15 DHRS11 TRAP1 SLC35C1 ECEL1 SLC17A4 HAO1 ALPI
TACO1 TBC1D3D AGT ACO2 AKR7A3 ANXA13 SARDH ABCG8 PAQR9 RP5-991C6.2 NTS ZNF511-PRAP1 TST SREBF1 FGA CENPVL1 RP11-141O19.1 ALDOB SLC6A13 APOC4-APOC2 HAAO SELENOO SMUG1P1 LDHD MT1JP
ERLN NPW PTGR1 BCAN BAIAP2L2 CRYL1 TBC1D3 GADD45G AKR1C2 CPTP MPZ POR SLC17A3 TMEM150A VSIG1 CLUH ATP5MC1 PCYT2 RP11-1259L22.2 ACSM2A SCGN FKBP2 FGL1 ALDH4A1 GUCY2GP
ASGR1 AS3MT LINC03041 C8A C4B FGG CCT8P1 SGK2 HP CYC1 ACADS KHK RAP1GAP APOH SLC5A6 NUDT8 LRG1 ACY1 SLC25A11 MRPL12 ARSL MT1L PIPOX CTD-2108O9.4 SLC67A1
LIPC CXCL16 PRAMEF14 LRRC73 RP11-374M1.11 PDHA1 RP11-666A20.3 TAFA5 SDHA MT1CP AC010975.2 MRPL2 C6orf136 ATP5F1D ECHDC3 ADH1A NANOGP6 GCAT ENDOG REG3A MRPL38 GCKR GYS2 CTD-2005D20.1 NIPSNAP1
SERPINA6 NAGLU SLC27A4 ECI1 RPL17P11 RNF208 G6PC1 CHCHD10 CRB3 CDC42EP1 BSCL2 SLC5A9 CGREF1 RP11-336A10.7 GK CPLX1 MOCOS TJP3 AC007325.4 CISD3 ABCC2 PRODH2 EMC10 CRAT TOM1
ANG SLC22A7 RP11-317M22.1 ELOBP3 GATD3 CPN2 GC MMP15 GSTT1 SLC25A1 RHBDD2 AGA KRT7 F12 APOC1 PMPCA AADAC A1CF C9orf57 CYP2E1 OAT SLC25A15 HNF1A DCDC2 SERPINA1
GAL3ST1 PC CYSTM1 GUCA2B ARG1 OAF APCS FAM167B SLC66A2 GMDS ISOC2 HABP2 P4HB SDSL MCCC2 MOCS1 PLG IGLV3-26 HPX KLC4 TM4SF4 RP13-644M16.3 NAPRT CPN1 MCAT
FNDC4 FA2H SHMT1 VARS1 DDRGK1 KIF12 FMO5 BAIAP2 DGAT1 FOXA3 FAM170A C4A CEP170B SPR TTLL12 SERPIND1 TMEM63B TTBK1 GPAT4 FGGY EPS8L3 EPHX1 AUH TMEM82 SLC33A2

Transcription factor: TLX3 (T cell leukemia homeobox 3)
